# PMC4905481-oncotarget-07-11397-s002.xlsx-CtBP2 KD-Unnamed 1 AR

Organism: Homo sapiens
Source: Enrichr library Rummagene transcription factors
Set type: gene sets mined from supplementary tables of open-access papers
Resource: https://rummagene.com/

Genes (60):
- ABCC8 (ATP binding cassette subfamily C member 8)
- ABCG1 (ATP binding cassette subfamily G member 1)
- ADAMTS5 (ADAM metallopeptidase with thrombospondin type 1 motif 5)
- AFAP1L2 (actin filament associated protein 1 like 2)
- AK5 (adenylate kinase 5)
- ALDH3A1 (aldehyde dehydrogenase 3 family member A1)
- ANK3 (ankyrin 3)
- ANXA8 (annexin A8)
- ANXA8L1 (annexin A8 like 1)
- BCAT1 (branched chain amino acid transaminase 1)
- CALHM3 (calcium homeostasis modulator 3)
- CDH1 (cadherin 1)
- COPZ2 (coat protein complex I subunit zeta 2)
- CXCL1 (C-X-C motif chemokine ligand 1)
- CXCL2 (C-X-C motif chemokine ligand 2)
- CXCL3 (C-X-C motif chemokine ligand 3)
- DGKI (diacylglycerol kinase iota)
- DHRS3 (dehydrogenase/reductase 3)
- DMC1 (DNA meiotic recombinase 1)
- EGF (epidermal growth factor)
- EPHX2 (epoxide hydrolase 2)
- FGFRL1 (fibroblast growth factor receptor like 1)
- GDF15 (growth differentiation factor 15)
- GLMP (glycosylated lysosomal membrane protein)
- HDX (highly divergent homeobox)
- KIF21A (kinesin family member 21A)
- KITLG (KIT ligand)
- KRT5 (keratin 5)
- LDOC1 (LDOC1 regulator of NFKB signaling)
- LMNTD1 (lamin tail domain containing 1)
- LRRC41 (leucine rich repeat containing 41)
- MMP1 (matrix metallopeptidase 1)
- MMP7 (matrix metallopeptidase 7)
- NAALADL2 (N-acetylated alpha-linked acidic dipeptidase like 2)
- NEDD9 (neural precursor cell expressed, developmentally down-regulated 9)
- NID1 (nidogen 1)
- NPAS3 (neuronal PAS domain protein 3)
- NUPR1 (nuclear protein 1, transcriptional regulator)
- PACRG (parkin coregulated)
- PDPN (podoplanin)
- PHGDH (phosphoglycerate dehydrogenase)
- PLIN2 (perilipin 2)
- PPARGC1A (PPARG coactivator 1 alpha)
- PPM1H (protein phosphatase, Mg2+/Mn2+ dependent 1H)
- PVRIG (PVR related immunoglobulin domain containing)
- RTN4RL2 (reticulon 4 receptor like 2)
- SELENOP (selenoprotein P)
- SGK1 (serum/glucocorticoid regulated kinase 1)
- SPARC (secreted protein acidic and cysteine rich)
- SSTR1 (somatostatin receptor 1)
- STAG3 (STAG3 cohesin complex component)
- STAT5A (signal transducer and activator of transcription 5A)
- SYT12 (synaptotagmin 12)
- TACSTD2 (tumor associated calcium signal transducer 2)
- TFPI (tissue factor pathway inhibitor)
- TIE1 (tyrosine kinase with immunoglobulin like and EGF like domains 1)
- TLL1 (tolloid like 1)
- TNF (tumor necrosis factor)
- TRIB3 (tribbles pseudokinase 3)
- XAF1 (XIAP associated factor 1)

Study: PMC4905481
